GO term: siRNA processing
Species: Mus musculus
Database: Gene Ontology annotations
Description: A process leading to the generation of a functional small interfering RNA (siRNA). Includes the cleavage of double-stranded RNA to form small interfering RNA molecules (siRNAs) of 21-23 nucleotides. May also include amplification of the siRNA by RNA-directed RNA polymerase.
Identifier: GO:0030422
Synonyms: chromatin silencing by small RNA, production of guide RNAs; chromatin silencing by small RNA, production of siRNA; production of guide RNAs involved in chromatin silencing by small RNA; production of guide RNAs involved in RNA interference; production of siRNA involved in chromatin silencing by small RNA; production of siRNA involved in post-transcriptional gene silencing by RNA
Parent terms: is a regulatory ncRNA processing
Aspect: biological process
Evidence codes: IBA biological aspect of ancestor; IDA direct assay; IEA electronic annotation; IMP mutant phenotype; ISO sequence orthology; ISS sequence or structural similarity

Genes annotated directly (8):
- Ago2 (argonaute RISC catalytic subunit 2): involved in, ISO
- Dicer1 (dicer 1, ribonuclease type III): acts upstream of or within, IDA PMID:14528307 | involved in, IMP PMID:24209619; IEA; ISS; IBA; 1 more
- Henmt1 (HEN1 methyltransferase homolog 1 (Arabidopsis)): involved in, IBA
- Prkra (protein kinase, interferon inducible double stranded RNA dependent activator): involved in, ISS; IBA; IEA; ISO
- Tarbp2 (TARBP2, RISC loading complex RNA binding subunit): involved in, ISS; IBA; IEA; ISO
- Tert (telomerase reverse transcriptase): involved in, IEA; ISO
- Tsn (translin): involved in, ISS; IEA; ISO
- Tsnax (translin-associated factor X): involved in, ISS; IEA; ISO
